# non-syndromic X-linked intellectual disability 1

Organism: Rattus norvegicus
Source: Alliance of Genome Resources disease annotations
Evidence codes: IEA electronic annotation

A non-syndromic X-linked intellectual disability characterized by moderate to severe intellectual disability in males and varying levels of intellectual disability in females that has material basis in hemizygous or heterozygous mutation in the IQSEC2 gene on chromosome Xp11.22.

Associated genes (2):
- Iqsec2 (IQ motif and Sec7 domain ArfGEF 2): implicated via orthology, IEA based on IQSEC2 (Hsa)
- Alx4 (ALX homeobox 4): implicated via orthology, IEA based on alr-1 (Cel)

Identifier: DOID:0112038
Synonyms: INTELLECTUAL DISABILITY, X-LINKED 1; MRX; MRX1; MRX18; MRX78; XLID1
Parent terms: is a non-syndromic X-linked intellectual disability; is a X-linked dominant disease
